# heme binding

Organism: Danio rerio
Source: Gene Ontology annotations
Aspect: molecular function
Evidence codes: IBA biological aspect of ancestor; IDA direct assay; IEA electronic annotation; ISS sequence or structural similarity

Binding to a heme, a compound composed of iron complexed in a porphyrin (tetrapyrrole) ring.

Genes annotated directly (6):
- ptgis (prostaglandin I2 (prostacyclin) synthase): enables, IDA PMID:18032380; IEA
- sdhda (succinate dehydrogenase complex, subunit D, integral membrane protein a): enables, ISS; IBA
- sdhdb (succinate dehydrogenase complex, subunit D, integral membrane protein b): enables, ISS; IBA
- tdo2a (tryptophan 2,3-dioxygenase a): enables, IEA; ISS; IBA
- tdo2b (tryptophan 2,3-dioxygenase b): enables, IEA; ISS; IBA
- xgb (x globin): enables, IDA PMID:36058051; IEA

Genes annotated directly: enables, IEA; IBA (22):
- cyb5r4 (cytochrome b5 reductase 4)
- cygb1 (cytoglobin 1)
- cat (catalase)
- cyp2u1 (cytochrome P450 family 2 subfamily U member 1)
- cyp46a1.5 (cytochrome P450, family 46, subfamily A, polypeptide 1, tandem duplicate 5)
- cygb2 (cytoglobin 2)
- hbba2 (hemoglobin, beta adult 2)
- cyp2x7 (cytochrome P450, family 2, subfamily X, polypeptide 7)
- cyp21a2 (cytochrome P450 family 21 subfamily A member 2)
- cyp2aa6 (cytochrome P450, family 2, subfamily AA, polypeptide 6)
- cyp2k6 (cytochrome P450, family 2, subfamily K, polypeptide 6)
- hbba1 (hemoglobin, beta adult 1)
- cyp2j20 (cytochrome P450, family 2, subfamily J, polypeptide 20)
- cyp2k20 (cytochrome P450, family 2, subfamily k, polypeptide 20)
- cyp2k18 (cytochrome P450, family 2, subfamily K, polypeptide 18)
- cyp2aa12 (cytochrome P450, family 2, subfamily AA, polypeptide 12)
- cyp2r1 (cytochrome P450 family 2 subfamily R member 1)
- suox (sulfite oxidase)
- cyp2aa8 (cytochrome P450, family 2, subfamily AA, polypeptide 8)
- cyp2k16 (cytochrome P450, family 2, subfamily K, polypeptide16)
- hbae5 (hemoglobin, alpha embryonic 5)
- cyp2k21 (cytochrome P450, family 2, subfamily k, polypeptide 21)

Genes annotated directly: enables, IEA (53):
cyp27a2, mpx, zgc:101048, cyp51a1, cyp39a1, cyp3c2, cyp26b1, duox, cyp2aa4, cyp7a1b, cyp7a1, cyp1c2, cyp2ae1, cyp46a1.3, cyp11a1.2, cyp17a1, ptgs1, nos1, cyp11c1, cyp2k19, cyp8b1.3, cyp27c1, ngb, epx, tbxas1,
cyp2k22, cyp7b1, cyp19a1a, cyp3c3, mb, cyp27a1.2, cyp3a65, cyp27a3, cyp26a1, cyp27a1.4, gucy1b2, fa2h, cyp19a1b, hbaa2, cyp2aa11, dgcr8, cyp4t8, cyp46a1.2, cyp27a1.1, cyp2x10.2, zgc:136333, cycsb, cyp2aa7, pxdn, mt-co1,
gucy1a2, tpo, cyp20a1

Genes annotated directly: enables, IBA (8):
- hmox2b (heme oxygenase 2b)
- slc48a1a (solute carrier family 48 member 1a)
- flvcr1 (FLVCR choline and heme transporter 1)
- abcb6a (ATP binding cassette subfamily B member 6 (LAN blood group) a)
- flvcr2a (FLVCR choline and putative heme transporter 2a)
- hmox1a (heme oxygenase 1a)
- soul5l (heme-binding protein soul5, like)
- slc48a1b (solute carrier family 48 member 1b)

Identifier: GO:0020037
Synonyms: haem binding
Parent terms: is a tetrapyrrole binding
